negative regulation of epithelial cell differentiation involved in kidney development
Mus musculus, Gene Ontology annotations

Any process that stops, prevents or reduces the frequency, rate or extent of epithelial cell differentiation involved in kidney development.

Identifier: GO:2000697
Parent terms: is a negative regulation of epithelial cell differentiation; is a regulation of epithelial cell differentiation involved in kidney development
Regulates: negatively regulates epithelial cell differentiation involved in kidney development
Child terms with annotated genes: negative regulation of mesenchymal to epithelial transition involved in metanephros morphogenesis (4); negative regulation of nephron tubule epithelial cell differentiation (2)
Aspect: biological process
Evidence codes: IDA direct assay

Genes annotated directly (1):
- Mmp9 (matrix metallopeptidase 9): involved in, IDA (occurs in mesenchymal stem cell of adipose tissue) PMID:24503540

Further genes annotated to more specific terms (5):
- Ctnnb1 (catenin beta 1)
- Osr1 (odd-skipped related transcription factor 1)
- Cited1 (Cbp/p300-interacting transactivator with Glu/Asp-rich carboxy-terminal domain 1)
- Sall1 (spalt like transcription factor 1)
- Stat1 (signal transducer and activator of transcription 1)
